# PMC1988867 F7

Organism: Homo sapiens
Source: Enrichr library PFOCR Pathways 2023
Set type: genes read from a pathway figure of a published paper
Resource: https://pfocr.wikipathways.org/

Genes (23):
MT2A, IGFBP5, NFKBIA, ELK1, DAB2, TAF1, LDHA, CCK, HSD3B3, THBS1, HSD3B1, SPP1, LEP, CCN1, HSD3B6, GPX3, FOS, HSD3B2, CCN2, PGF, FOSL2, PLAT, SERPINB2

Study: PMC1988867
